microRNA set: calcium-dependent protein kinase regulator activity (GO:0010858)
Species: Mus musculus
Database: miEAA, GO Annotations indirect mature

microRNAs (6):
mmu-miR-142a-3p, mmu-miR-216a-5p, mmu-miR-216b-5p, mmu-miR-290a-5p, mmu-miR-292a-5p, mmu-miR-212-3p
